osteogenesis imperfecta type 13
Caenorhabditis elegans, Alliance of Genome Resources disease annotations

An osteogenesis imperfecta that has material basis in mutation in the BMP1 gene on chromosome 8p21.

Identifier: DOID:0110342
Synonyms: BMP1-related condition; OI13; OI, type XIII; osteogenesis imperfecta type XIII
Parent terms: is a autosomal recessive disease; is a osteogenesis imperfecta
Evidence codes: IEA electronic annotation

Associated genes (1):
- nas-39 (Zinc metalloproteinase nas-39): implicated via orthology, IEA based on BMP1 (Hsa), bmp1a (Dre)
